# Pericyte, Undefined

Organism: Homo sapiens
Source: CellMarker 2.0
Tissue: Undefined
Condition: normal

Marker genes (13):
- ALCAM (activated leukocyte cell adhesion molecule): reported as CD166; review (PMID 24158496)
- alpha-SMA: review (PMID 24158496)
- ANPEP (alanyl aminopeptidase, membrane): reported as CD13; review (PMID 24158496)
- CD140: review (PMID 24158496)
- CD44 (CD44 molecule (IN blood group)): review (PMID 24158496)
- CSPG4 (chondroitin sulfate proteoglycan 4): reported as NG2; review (PMID 24158496)
- ENG (endoglin): review (PMID 24158496)
- ITGB1 (integrin subunit beta 1): reported as CD29; review (PMID 24158496)
- MCAM (melanoma cell adhesion molecule): reported as CD146; review (PMID 24158496)
- MME (membrane metalloendopeptidase): reported as CD10; review (PMID 24158496)
- NT5E (5'-nucleotidase ecto): reported as CD73; review (PMID 24158496)
- STRO-1: review (PMID 24158496)
- THY1 (Thy-1 cell surface antigen): reported as CD90; review (PMID 24158496)

Cell Ontology: CL:0000669
Papers: Natural history of mesenchymal stem cells, from vessel walls to culture vessels. Cellular and molecular life sciences : CMLS 2013 (PMID 24158496)
